Organism: Homo sapiens
Source: CellMarker 2.0
Tissue: Blood
Condition: normal

Marker genes (2):
- GZMB (granzyme B): experiment (PMID 35213211)
- PRF1 (perforin 1): experiment (PMID 35213211)

Cell type: Cytotoxic CD4+ T cell, Blood
Cell Ontology: CL:0000934
Papers: Single-cell eQTL analysis of activated T cell subsets reveals activation and cell type-dependent effects of disease-risk variants. Science immunology 2022 (PMID 35213211)
